Organism: Mus musculus
Source: MSigDB 2026.2.Mm, GO biological process

Members (28):
- Akap6 (A kinase anchor protein 6)
- Ank2 (ankyrin 2, brain)
- Cacna1c (calcium channel, voltage-dependent, L type, alpha 1C subunit)
- Calm1 (calmodulin 1)
- Calm2 (calmodulin 2)
- Calm3 (calmodulin 3)
- Calml3 (calmodulin-like 3)
- Camk2d (calcium/calmodulin-dependent protein kinase II, delta)
- Casq1 (calsequestrin 1)
- Casq2 (calsequestrin 2)
- Chd7 (chromodomain helicase DNA binding protein 7)
- Dhrs7c (dehydrogenase/reductase 7C)
- Dmd (dystrophin, muscular dystrophy)
- Fkbp1a (FK506 binding protein 1a)
- Fkbp1b (FK506 binding protein 1b)
- Gstm7 (glutathione S-transferase, mu 7)
- Gsto1 (glutathione S-transferase omega 1)
- Hrc (histidine rich calcium binding protein)
- Mettl21c (methyltransferase 21C, AARS1 lysine)
- Nol3 (nucleolar protein 3 (apoptosis repressor with CARD domain))
- Pde4d (phosphodiesterase 4D, cAMP specific)
- Pln (phospholamban)
- Ryr2 (ryanodine receptor 2, cardiac)
- Slc8a1 (solute carrier family 8 (sodium/calcium exchanger), member 1)
- Sri (sorcin)
- Tmem38a (transmembrane protein 38A)
- Tmem38b (transmembrane protein 38B)
- Trdn (triadin)

Gene set: GOBP_REGULATION_OF_RELEASE_OF_SEQUESTERED_CALCIUM_ION_INTO_CYTOSOL_BY_SARCOPLASMIC_RETICULUM
regulation of release of sequestered calcium ion into cytosol by sarcoplasmic reticulum
Exact source: GO:0010880
